Relations of Homo sapiens RPSAP29 in curated interaction databases, through Pathway Commons

RPSAP29 interacts with EWSR1 (BioGRID) [PMID 24999758].